Organism: Homo sapiens
Source: miEAA, TransmiR Transcription factors precursor

microRNAs (2):
hsa-mir-548b hsa-mir-7977

microRNA set: ZNF486
